Organism: Homo sapiens
Source: Harmonizome dataset PFOCR Pathway Figure Associations 2024
Set type: pathway
Association: protein-pathway associations extracted from figures in published literature
Measurement: association by literature curation

Genes (13):
ADCYAP1 EGFR EIF2A KCNJ13 MAPK7 MARK1 OXT OXTR RAF1 RGS2 SLC12A5 TLR4 TRPV1

Gene set: PMC11200880__F1
Oxytocin signaling brain pathway (Pathway Figure Optical Character Recognition, )
Study: PMC11200880
Link: https://pfocr.wikipathways.org/figures/PMC11200880__F1.html
